Gene set: Oxidative Stress, All-Trans-Retinal and Lipofuscin Toxicity in AMD
Species: Homo sapiens
Database: Enrichr library Elsevier Pathway Collection
Set type: genes taking part in a curated pathway
Resource: http://www.transgene.ru/disease-pathways/

Genes (18):
KEAP1, ITPR1, BCL2, ALOX15, HIF1A, HTR2A, BCL2A1, ABCA4, NQO1, GCLM, CUL3, HMOX1, NFE2L2, PLCG1, CHRM3, GNAQ, BCL2L1, VEGFA
